# GO0016049 cell growth

Organism: Homo sapiens
Source: miEAA, miRWalk GO mature

microRNAs (115):
- hsa-let-7a-5p
- hsa-let-7b-5p
- hsa-let-7c-5p
- hsa-let-7e-5p
- hsa-let-7f-5p
- hsa-miR-1-3p
- hsa-miR-100-5p
- hsa-miR-101-3p
- hsa-miR-103a-3p
- hsa-miR-106a-5p
- hsa-miR-106b-5p
- hsa-miR-107
- hsa-miR-10a-5p
- hsa-miR-10b-5p
- hsa-miR-122-5p
- hsa-miR-1229-3p
- hsa-miR-124-3p
- hsa-miR-125b-5p
- hsa-miR-1260b
- hsa-miR-130b-3p
- hsa-miR-130b-5p
- hsa-miR-132-3p
- hsa-miR-136-5p
- hsa-miR-141-3p
- hsa-miR-143-3p
- hsa-miR-144-3p
- hsa-miR-145-5p
- hsa-miR-146b-3p
- hsa-miR-148a-3p
- hsa-miR-149-5p
- hsa-miR-153-3p
- hsa-miR-155-5p
- hsa-miR-15a-5p
- hsa-miR-15b-5p
- hsa-miR-16-5p
- hsa-miR-17-3p
- hsa-miR-17-5p
- hsa-miR-181a-5p
- hsa-miR-181b-5p
- hsa-miR-181c-5p
- hsa-miR-181d-5p
- hsa-miR-182-5p
- hsa-miR-183-5p
- hsa-miR-185-5p
- hsa-miR-186-5p
- hsa-miR-18a-3p
- hsa-miR-18a-5p
- hsa-miR-192-5p
- hsa-miR-193b-3p
- hsa-miR-195-5p
- hsa-miR-196a-5p
- hsa-miR-196b-5p
- hsa-miR-197-3p
- hsa-miR-199a-5p
- hsa-miR-200a-3p
- hsa-miR-200b-3p
- hsa-miR-200c-3p
- hsa-miR-204-5p
- hsa-miR-205-5p
- hsa-miR-20a-3p
- hsa-miR-20a-5p
- hsa-miR-21-5p
- hsa-miR-215-5p
- hsa-miR-218-5p
- hsa-miR-221-3p
- hsa-miR-23a-3p
- hsa-miR-24-2-5p
- hsa-miR-24-3p
- hsa-miR-25-3p
- hsa-miR-26b-5p
- hsa-miR-27a-3p
- hsa-miR-27b-3p
- hsa-miR-296-5p
- hsa-miR-29a-3p
- hsa-miR-29b-3p
- hsa-miR-29c-3p
- hsa-miR-301a-3p
- hsa-miR-302a-3p
- hsa-miR-302d-3p
- hsa-miR-32-5p
- hsa-miR-324-5p
- hsa-miR-326
- hsa-miR-331-3p
- hsa-miR-335-5p
- hsa-miR-338-3p
- hsa-miR-33a-5p
- hsa-miR-340-5p
- hsa-miR-34a-5p
- hsa-miR-34b-3p
- hsa-miR-34b-5p
- hsa-miR-34c-5p
- hsa-miR-365a-3p
- hsa-miR-375-3p
- hsa-miR-423-3p
- hsa-miR-429
- hsa-miR-449a
- hsa-miR-451a
- hsa-miR-484
- hsa-miR-488-5p
- hsa-miR-503-5p
- hsa-miR-615-3p
- hsa-miR-630
- hsa-miR-633
- hsa-miR-7-5p
- hsa-miR-744-5p
- hsa-miR-760
- hsa-miR-877-3p
- hsa-miR-877-5p
- hsa-miR-9-5p
- hsa-miR-92a-3p
- hsa-miR-93-5p
- hsa-miR-96-5p
- hsa-miR-98-5p
- hsa-miR-99a-5p
- hsa-miR-99b-5p
